Organism: Mus musculus
Source: miEAA, GO Annotations indirect mature

microRNAs (16):
- mmu-miR-1199-5p
- mmu-miR-125a-5p
- mmu-miR-125b-5p
- mmu-miR-136-5p
- mmu-miR-15a-5p
- mmu-miR-15b-5p
- mmu-miR-16-5p
- mmu-miR-1907
- mmu-miR-1930-5p
- mmu-miR-195a-5p
- mmu-miR-3074-5p
- mmu-miR-3093-5p
- mmu-miR-3102-3p
- mmu-miR-322-5p
- mmu-miR-3473c
- mmu-miR-497a-5p

microRNA set: positive regulation of collagen catabolic process (GO:0120158)
